Retinoblastoma
Homo sapiens, Enrichr library Rare Diseases AutoRIF ARCHS4 Predictions

Set type: genes associated with a disease
Resource: https://amp.pharm.mssm.edu/geneshot/

Genes (200):
MCM7, LONP1, IPO7, ASPM, DHX9, GATAD2A, PABPC4, FANCI, NACC1, CMTR1, PRPF8, CCNF, TCF20, GTF3C1, LMNB2, RACGAP1, MYBBP1A, MCM4, CDC20, FAM120A, NUP153, MCM3, CAD, POLD1, RFWD3,
ALYREF, NEMP1, CNOT3, LARP1, SP1, TMPO, PIEZO1, VARS1, PKM, HNRNPAB, KDM5C, SF3B3, NSD1, LRRC59, RCC1, AHCTF1, KIF2C, TASOR2, U2AF2, SRRM2, NUP98, HIRA, PHRF1, E2F1, DHX38,
ATAD2, PES1, NCAPH, HUWE1, ATXN2L, TICRR, PRRC2A, H2AX, MCM3AP, NUP210, ZFP91, CNOT1, YBX1, TOPBP1, LMNB1, NSUN2, INTS1, UPF1, SENP3, TPX2, CCAR2, CEP55, SPAG5, GCN1, EIF4G1,
SUPT6H, SLC4A2, PTBP1, BLTP2, SEPTIN9, DDX11, KIF4A, NCAPD3, SRSF1, DDB1, UBTF, KDM3B, HNRNPA3, SNRNP200, EEF2, BUB1B, SEC16A, NUP205, CDCA5, NOP9, PRPF19, ATAD3A, HNRNPUL1, DHX37, ASXL1,
TRIM28, APH1A, RRM2, MCM2, NCAPD2, EIF4B, TCF19, NUP188, FUS, PPP6R1, ANAPC1, RAB35, DDX54, DCAF15, UBP1, UBR4, RCC2, ESPL1, TAF15, RAVER1, DIDO1, MTA2, EIF4H, PRKDC, HASPIN,
TOP2A, SMARCD1, HNRNPU, TCF3, ZDHHC5, KIF11, KPNB1, ACIN1, CHD4, POLE, NSD2, SMC4, CPSF7, WDR5, ADAR, POM121, RBM12, SF1, HNRNPL, SLC1A5, PRC1, ANKRD52, CHERP, SRRT, TRRAP,
XPOT, SRCAP, HDGF, NOP14, KHSRP, NPLOC4, CARM1, NUFIP2, TRAPPC10, POLR2A, KIFC1, XPO1, IRAK1, TACC3, SSRP1, SLC7A1, PIP5K1A, CKAP5, FOXM1, ETF1, SMC1A, RAD23B, MKI67, TRIP12, NCAPG,
HEATR1, RNF169, ILF3, DAZAP1, MCM5, SMG5, CCNA2, SMPD4, NCAPG2, MYBL2, HCFC1, INCENP, IQGAP3, MAZ, SZRD1, SFPQ, BRD2, ARHGAP11A, EIF3B, SMARCD2, KIF20A, TFDP1, GANAB, PHF19, DIAPH1
